# acylglycerone-phosphate reductase (NADP+) activity

Organism: Drosophila melanogaster
Source: Gene Ontology annotations
Aspect: molecular function
Evidence codes: ISS sequence or structural similarity

Catalysis of the reaction: 1-hexadecanoyl-sn-glycero-3-phosphate + NADP+ = 1-hexadecanoylglycerone 3-phosphate + H+ + NADPH.

Genes annotated directly (1):
- CG7601 (uncharacterized protein): enables, ISS

Identifier: GO:0000140
Synonyms: 1-acyldihydroxyacetone-phosphate reductase activity
Parent terms: is a oxidoreductase activity, acting on the CH-OH group of donors, NAD or NADP as acceptor
